# GOBP_PROTEIN_K27_LINKED_UBIQUITINATION

Organism: Mus musculus
Source: MSigDB 2026.2.Mm, GO biological process

protein K27-linked ubiquitination

Members (18):
Amfr, Ate1, Kcmf1, Marchf5, Otud4, Prkn, Rbx1, Rnf126, Rnf185, Rnf6, Trim10, Trim21, Trim62, Ube2s, Ube2t, Ubl7, Ubr4, Wsb1

Exact source: GO:0044314
